# cornification

Organism: Homo sapiens
Source: Gene Ontology annotations
Aspect: biological process
Evidence codes: IDA direct assay; IEA electronic annotation; ISS sequence or structural similarity; TAS traceable author statement

A type of programmed cell death that occurs in the epidermis, morphologically and biochemically distinct from apoptosis. It leads to the formation of corneocytes, i.e. dead keratinocytes containing an amalgam of specific proteins (e.g., keratin, loricrin, SPR and involucrin) and lipids (e.g., fatty acids and ceramides), which are necessary for the function of the cornified skin layer (mechanical resistance, elasticity, water repellence and structural stability).

Genes annotated directly (10):
- KRT2 (keratin 2): involved in, IDA PMID:7543090
- SPRR1A (small proline rich protein 1A): involved in, IDA PMID:7543090
- KRT10 (keratin 10): involved in, IDA PMID:7543090
- TGM1 (transglutaminase 1): involved in, IDA PMID:9722562
- KRT1 (keratin 1): involved in, IDA PMID:7543090
- CASP14 (caspase 14): involved in, TAS PMID:18309324
- FLG (filaggrin): involved in, IDA PMID:7543090
- SPRR2E (small proline rich protein 2E): involved in, IDA PMID:7543090; IDA PMID:9722562
- CERS3 (ceramide synthase 3): involved in, ISS; IEA
- PI3 (peptidase inhibitor 3): involved in, IDA PMID:7543090

Genes annotated directly: involved in, TAS (4):
- KLK5 (kallikrein related peptidase 5)
- LIPK (lipase family member K)
- LIPM (lipase family member M)
- LIPN (lipase family member N)

Identifier: GO:0070268
Parent terms: is a programmed cell death; part of keratinization
